# Cul4-RING E3 ubiquitin ligase complex

Organism: Bos taurus
Source: Gene Ontology annotations
Aspect: cellular component
Evidence codes: IBA biological aspect of ancestor; IEA electronic annotation; ISS sequence or structural similarity

A ubiquitin ligase complex in which a cullin from the Cul4 family and a RING domain protein form the catalytic core; substrate specificity is conferred by an adaptor protein.

Genes annotated directly (11):
- DCAF12 (DDB1 and CUL4 associated factor 12): part of, ISS; IBA; IEA
- DCAF15 (DDB1 and CUL4 associated factor 15): part of, ISS; IBA; IEA
- DCAF16 (DDB1 and CUL4 associated factor 16): part of, IEA; ISS; IBA
- DCAF4 (DDB1 and CUL4 associated factor 4): part of, ISS; IBA
- DDA1 (DET1 and DDB1 associated 1): part of, ISS; IBA
- DDB1 (damage specific DNA binding protein 1): part of, ISS
- ERCC8 (ERCC excision repair 8, CSA ubiquitin ligase complex subunit): part of, ISS
- LOC100139549 (DET1- and DDB1-associated protein 1): part of, IBA
- LOC112445142 (DDB1- and CUL4-associated factor 12-like protein 2): part of, IBA
- LOC616656 (DDB1- and CUL4-associated factor 12-like protein 2): part of, IBA
- TRPC4AP (transient receptor potential cation channel subfamily C member 4 associated protein): is active in, IEA

Genes annotated directly: part of, IEA (8):
- DCAF1 (DDB1 and CUL4 associated factor 1)
- DTL (denticleless E3 ubiquitin protein ligase homolog)
- CUL4A (cullin 4A)
- AMBRA1 (autophagy and beclin 1 regulator 1)
- DCAF13 (DDB1 and CUL4 associated factor 13)
- FBXW5 (F-box and WD repeat domain containing 5)
- DDB2 (damage specific DNA binding protein 2)
- CUL4B (cullin 4B)

Genes annotated directly: part of, IBA; IEA (4):
DCAF10, DCAF11, DCAF8, DCAF17

Further genes annotated to more specific terms (5):
ARIH1 CRBN GLMN WDR77 WDTC1

Identifier: GO:0080008
Parent terms: is a cullin-RING ubiquitin ligase complex
Child terms with annotated genes: Cul4A-RING E3 ubiquitin ligase complex (11); Cul4B-RING E3 ubiquitin ligase complex (6)
